GO term: regulation of thyroid hormone generation
Species: Rattus norvegicus
Database: Gene Ontology annotations
Description: Any process that modulates the frequency, rate or extent of thyroid hormone generation.
Identifier: GO:2000609
Parent terms: is a regulation of hormone metabolic process
Regulates: regulates thyroid hormone generation
Child terms with annotated genes: positive regulation of thyroid hormone generation (5)
Aspect: biological process
Evidence codes: ISO sequence orthology

Genes annotated directly (2):
- Duoxa1 (dual oxidase maturation factor 1): acts upstream of or within, ISO
- Duoxa2 (dual oxidase maturation factor 2): acts upstream of or within, ISO

Further genes annotated to more specific terms (5):
- Ctns (cystinosin, lysosomal cystine transporter)
- Gata3 (GATA binding protein 3)
- Hpn (hepsin)
- Pax8 (paired box 8)
- Slco1c1 (solute carrier organic anion transporter family, member 1c1)
